Camptocormia
Homo sapiens, DisGeNET, all sources

UMLS: C0264162
Class: Acquired Abnormality

Score 0.1 to 0.3 (3):
- POLG (DNA polymerase gamma, catalytic subunit)
- COQ2 (coenzyme Q2, polyprenyltransferase)
- RRM2B (ribonucleotide reductase regulatory TP53 inducible subunit M2B)

Score below 0.1, mostly text-mined (5):
- GCH1 (GTP cyclohydrolase 1)
- LRP2 (LDL receptor related protein 2)
- RYR1 (ryanodine receptor 1)
- SLC6A3 (solute carrier family 6 member 3)
- MCF2L (MCF.2 cell line derived transforming sequence like)
